# iron ion import across plasma membrane

Organism: Mus musculus
Source: Gene Ontology annotations
Aspect: biological process
Evidence codes: IDA direct assay; IEA electronic annotation; IMP mutant phenotype; ISO sequence orthology; ISS sequence or structural similarity

The directed movement of iron ions from outside of a cell, across the plasma membrane and into the cytosol.

Genes annotated directly (4):
- Steap3 (STEAP family member 3): acts upstream of or within, IDA PMID:16609065; IMP PMID:18955558 | involved in, IEA
- Slc39a8 (solute carrier family 39 (metal ion transporter), member 8): involved in, IDA PMID:22898811; IMP PMID:30015240; ISS; ISO; 1 more
- Steap4 (STEAP family member 4): acts upstream of or within, IDA PMID:16609065 | involved in, IEA
- Steap2 (six transmembrane epithelial antigen of prostate 2): acts upstream of or within, IDA PMID:16609065 | involved in, IEA

Identifier: GO:0098711
Synonyms: iron ion import into cell
Parent terms: is a iron import into cell; is a iron ion transmembrane transport; is a inorganic cation import across plasma membrane
